# histone H3K27 dimethyltransferase activity

Organism: Sus scrofa
Source: Gene Ontology annotations
Aspect: molecular function
Evidence codes: IEA electronic annotation

Catalysis of the reaction: L-lysyl27-[histone H3] + 2 S-adenosyl-L-methionine = 2 H+ + N6,N6-dimethyl-L-lysyl27-[histone H3] + 2 S-adenosyl-L-homocysteine. This reaction is the successive addition of two methyl groups to the unmethylated lysine residue at position 27 of histone H3, producing histone H3K27me2.

Genes annotated directly (1):
- NSD3 (nuclear receptor binding SET domain protein 3): enables, IEA

Identifier: GO:0140952
Synonyms: histone H3-K27 dimethylase activity; histone H3K27 dimethylase activity; histone H3K27 mono/dimethylase activity; histone lysine N-dimethyltransferase activity (H3-K27 specific)
Parent terms: is a histone H3K27 methyltransferase activity
